Set: abnormal area postrema morphology
Species: Mus musculus (genes given as human orthologs)
Database: Harmonizome dataset MPO Gene-Phenotype Associations
Description: any structural anomaly of the small, elevated area in the lateral wall of the inferior recess of the fourth ventricle, involved in the control of cardiorespiratory physiology; in addition, the area postrema is the location of the chemotoxic trigger zone at which emesis (vomiting) is induced by various toxins in the blood stream and that affect the hypothalamus to induce taste aversion (Mammalian Phenotype Ontology, MP_0004186)
Link: http://www.informatics.jax.org/searches/Phat.cgi?id=MP:0004186
Set type: phenotype
Association: gene-phenotype associations from phenotyping studies of knockout mice
Measurement: association by various assays depending on phenotype

Genes (2):
GSX2, PHOX2B
